# megalencephalic leukoencephalopathy with subcortical cysts

Organism: Xenopus tropicalis
Source: Alliance of Genome Resources disease annotations
Evidence codes: IEA electronic annotation

A leukodystorphy characterized by infantile-onset macrocephaly, often with mild neurologic signs at presentation (such as mild motor delay), which worse with time, leading to poor ambulation, falls, ataxia, spasticity, increasing seizures and cognitive decline.

Associated genes (4):
- LOC100487834 (aquaporin-4): implicated via orthology, IEA based on AQP4 (Hsa)
- hepacam (hepatic and glial cell adhesion molecule): implicated via orthology, IEA based on Hepacam (Mmu)
- gprc5b (G protein-coupled receptor, class C, group 5, member B): implicated via orthology, IEA based on GPRC5B (Hsa)
- aqp4 (aquaporin 4): implicated via orthology, IEA based on AQP4 (Hsa)

Further genes annotated to more specific terms (1):
- mlc1 (megalencephalic leukoencephalopathy with subcortical cysts 1)

Identifier: DOID:0080315
Synonyms: infantile leukoencephalopathy and megalencephaly; leukoencephalopathy with swelling and a discrepantly mild course; leukoencephalopathy with swelling and cysts; LVM; megalencephalic leukodystrophy megalencephaly-cystic leukodystorphy syndrome; megalencephaly-cystic leukodystrophy
Parent terms: is a leukodystrophy; is a Cysts; is a Hereditary Central Nervous System Demyelinating Diseases
Child terms with annotated genes: megalencephalic leukoencephalopathy with subcortical cysts 1 (1); megalencephalic leukoencephalopathy with subcortical cysts 2B (1); megalencephalic leukoencephalopathy with subcortical cysts 2A (1)
